# MTHFD1

Organism: Homo sapiens
Source: miEAA, miRTarBase mature

microRNAs (102):
- hsa-let-7a-5p
- hsa-miR-106b-5p
- hsa-miR-1200
- hsa-miR-1285-3p
- hsa-miR-1292-3p
- hsa-miR-139-3p
- hsa-miR-1468-3p
- hsa-miR-17-3p
- hsa-miR-193b-3p
- hsa-miR-197-3p
- hsa-miR-19a-3p
- hsa-miR-19b-3p
- hsa-miR-203a-5p
- hsa-miR-215-3p
- hsa-miR-2681-5p
- hsa-miR-3140-5p
- hsa-miR-3160-3p
- hsa-miR-3187-5p
- hsa-miR-324-5p
- hsa-miR-34b-3p
- hsa-miR-3614-5p
- hsa-miR-3713
- hsa-miR-371a-5p
- hsa-miR-371b-5p
- hsa-miR-372-5p
- hsa-miR-373-5p
- hsa-miR-377-5p
- hsa-miR-378a-5p
- hsa-miR-378g
- hsa-miR-4252
- hsa-miR-4452
- hsa-miR-4455
- hsa-miR-4486
- hsa-miR-4487
- hsa-miR-455-3p
- hsa-miR-4640-5p
- hsa-miR-4649-5p
- hsa-miR-4680-3p
- hsa-miR-4714-3p
- hsa-miR-4726-5p
- hsa-miR-4768-3p
- hsa-miR-4793-3p
- hsa-miR-4999-3p
- hsa-miR-506-5p
- hsa-miR-508-5p
- hsa-miR-5189-5p
- hsa-miR-548a-5p
- hsa-miR-548ab
- hsa-miR-548ad-5p
- hsa-miR-548ae-5p
- hsa-miR-548ag
- hsa-miR-548aj-5p
- hsa-miR-548ak
- hsa-miR-548am-5p
- hsa-miR-548ap-5p
- hsa-miR-548aq-5p
- hsa-miR-548ar-5p
- hsa-miR-548as-5p
- hsa-miR-548au-5p
- hsa-miR-548aw
- hsa-miR-548ay-5p
- hsa-miR-548b-5p
- hsa-miR-548bb-5p
- hsa-miR-548c-5p
- hsa-miR-548d-5p
- hsa-miR-548f-5p
- hsa-miR-548g-5p
- hsa-miR-548h-5p
- hsa-miR-548i
- hsa-miR-548j-5p
- hsa-miR-548o-5p
- hsa-miR-548q
- hsa-miR-548w
- hsa-miR-548x-5p
- hsa-miR-548y
- hsa-miR-558
- hsa-miR-559
- hsa-miR-574-5p
- hsa-miR-6086
- hsa-miR-612
- hsa-miR-616-3p
- hsa-miR-616-5p
- hsa-miR-649
- hsa-miR-6499-3p
- hsa-miR-6500-3p
- hsa-miR-6508-3p
- hsa-miR-6512-3p
- hsa-miR-6516-5p
- hsa-miR-661
- hsa-miR-665
- hsa-miR-6720-5p
- hsa-miR-6729-5p
- hsa-miR-6760-3p
- hsa-miR-6840-3p
- hsa-miR-6860
- hsa-miR-6867-5p
- hsa-miR-744-5p
- hsa-miR-766-3p
- hsa-miR-7703
- hsa-miR-877-5p
- hsa-miR-9-5p
- hsa-miR-939-3p
